Pseudomonas putida F1: curated Gene Ontology annotations
Source: UniProt-GOA
Evidence codes: EXP inferred from experiment; IDA direct assay; ISS sequence or structural similarity; NAS non-traceable author statement

glycerol metabolic process (biological process, GO:0006071)
- glpK (Glycerol kinase): involved in, ISS

4-hydroxy-4-methyl-2-oxoglutarate aldolase activity (molecular function, GO:0047443)
- Pput_1361 (4-hydroxy-4-methyl-2-oxoglutarate aldolase/4-carboxy-4-hydroxy-2-oxoadipate aldolase): enables, EXP PMID:24359411; enables, EXP PMID:20843800

4-hydroxyproline epimerase activity (molecular function, GO:0047580)
- Pput_1285 (4-hydroxyproline 2-epimerase): enables, IDA PMID:24980702

glutathione transferase activity (molecular function, GO:0004364)
- Pput_0205 (Glutathione S-transferase): enables, NAS PMID:11900268

glycerol kinase activity (molecular function, GO:0004370)
- glpK: enables, ISS

oxaloacetate decarboxylase activity (molecular function, GO:0008948)
- Pput_1361: enables, EXP PMID:20843800

protein homodimerization activity (molecular function, GO:0042803)
- hemF (Oxygen-dependent coproporphyrinogen-III oxidase): enables, ISS

cytoplasm (cellular component, GO:0005737)
- Pput_0205: located in, NAS PMID:11900268
